Organism: Gallus gallus
Source: Gene Ontology annotations
Aspect: cellular component
Evidence codes: IBA biological aspect of ancestor; IEA electronic annotation

Genes annotated directly (1):
- A0A8V0YVX2: is active in, IBA | located in, IEA

Genes annotated directly: located in, IEA (7):
- MPDZ (multiple PDZ domain protein)
- MARVELD2 (MARVEL domain containing 2)
- MPP5 (membrane palmitoylated protein 5)
- SIRT2 (sirtuin 2)
- PRKCI (protein kinase C iota)
- CLDN19 (claudin 19)
- JAM3 (junctional adhesion molecule 3)

GO term: Schmidt-Lanterman incisure
Regions within compact myelin in which the cytoplasmic faces of the enveloping myelin sheath are not tightly juxtaposed, and include cytoplasm from the cell responsible for making the myelin. Schmidt-Lanterman incisures occur in the compact myelin internode, while lateral loops are analogous structures found in the paranodal region adjacent to the nodes of Ranvier.
Identifier: GO:0043220
Synonyms: Schmidt-Lanterman cleft
Parent terms: is a cellular anatomical structure; part of compact myelin
